polycythemia vera
Homo sapiens, Rat Genome Database disease ontology annotations

A myeloproliferative neoplasm characterized by erythroid hyperplasia, myeloid leukocytosis, thrombocytosis, and splenomegaly.

Identifier: DOID:8997
Synonyms: ACQUIRED POLYCYTHEMIA VERA; chronic erythremia; erythremia; erythremias; Osler-Vaquez disease; Osler-Vaquez syndrome
Parent terms: is a primary polycythemia; is a leukemia; is a myeloproliferative neoplasm
Evidence codes: EXP inferred from experiment; IAGP association of genotype and phenotype; IEP expression pattern; ISO sequence orthology; ISS sequence or structural similarity

Genes annotated directly (11):
- BCL2L1 (BCL2 like 1): IEP PMID:9475763
- CD36 (CD36 molecule (CD36 blood group)): IEP PMID:8555064
- ELANE (elastase, neutrophil expressed): IEP PMID:18768782; ISO PMID:12186827
- EPOR (erythropoietin receptor): IEP PMID:9207443
- GSR (glutathione-disulfide reductase): IEP PMID:8569275
- GSTM1 (glutathione S-transferase mu 1): susceptibility, IAGP PMID:22018952
- HBA1 (hemoglobin subunit alpha 1): EXP from CTD PMID:1634355
- HBB (hemoglobin subunit beta): EXP from CTD PMID:5773089
- HFE (homeostatic iron regulator): susceptibility, IAGP PMID:19258483
- IFNA2 (interferon alpha 2): EXP from CTD PMID:20160369
- JAK2 (Janus kinase 2): EXP from CTD PMID:15781101; IAGP from OMIM; IAGP PMID:15781101; 1 more

Shown not to apply (1):
- HFE : no association, IAGP PMID:19258483
